Compound: chlorpromazine
Species: Homo sapiens
Database: DSigDB
Evidence: text mining of abstracts

Genes named with it (17):
- ABCA1 (ATP binding cassette subfamily A member 1): PMID 20368687, 20371967, 20371967, 23238562, 23238562
- BBS9 (Bardet-Biedl syndrome 9): PMID 23767351, 22074958, 24732149, 20458916, 20458918
- CAV3 (caveolin 3): PMID 22200730, 22200730, 22977238, 21543502, 21611203, 21611203
- CDT1 (chromatin licensing and DNA replication factor 1): PMID 22199281, 22909202, 22909202, 22300294, 22300294, 23175273
- CPZ (carboxypeptidase Z): PMID 22460242, 20800668, 23695784, 22014447, 21683644
- CYP2C8 (cytochrome P450 family 2 subfamily C member 8): PMID 22198443, 22198443, 23476805, 23476805, 23476805, 23458725
- DDR2 (discoidin domain receptor tyrosine kinase 2): PMID 21575685, 21575685, 23221402, 24132550, 20443647, 23341158
- EPS15 (epidermal growth factor receptor pathway substrate 15): PMID 23409203, 23409203, 20202662, 20956521, 24576301
- F3 (coagulation factor III, tissue factor): PMID 20010917, 23347891, 22114502, 22740403, 21827164, 24371518
- IL6 (interleukin 6): PMID 19602992, 24266377, 23406750, 21930594, 21592521, 20371967
- KRIT1 (KRIT1 ankyrin repeat containing): PMID 20026608, 21766850, 22944321, 23876004, 24059184, 20939762
- PRDX2 (peroxiredoxin 2): PMID 24373770, 24373770, 21781329, 24378332, 21399480
- PRL (prolactin): PMID 23375624, 23375624, 21833956, 20709132, 24397058, 21816867
- SLC7A1 (solute carrier family 7 member 1): PMID 19032433, 20478349, 24331417, 21741132, 20684856
- TACR2 (tachykinin receptor 2): PMID 24074141, 21699487, 22014447, 22589223, 22589223
- TNF (tumor necrosis factor): PMID 19602992, 22414385, 21995556, 20723419, 21683644, 20371967
- TNFRSF13C (TNF receptor superfamily member 13C): PMID 22926199, 20851282, 24241722, 22817951, 20434106, 21983455
